# Adipose - Visceral (Omentum) Female 60-69

Organism: Homo sapiens
Source: Enrichr library GTEx Tissues V8 2023
Set type: genes expressed above or below average in a tissue or tissue sample
Resource: https://gtexportal.org/home/

Up-regulated or higher (41):
GPBAR1 PPARG PDPN TIMP4 CD36 SLC7A10 MMP19 PNPLA2 HBEGF LYVE1 MUC16 AGPAT2 WNT11 SERPINE3 TMEM88 PROCR SOX17 SRPX CLDN15 TSHZ2 UPK3B MSLN GAS1 ALOX15 ABCB5
GFPT2 FOSB SOCS3 RARRES1 HAS1 AADACL4 GYG2 BTNL9 ITLN1 LXN LRRN4 SPAAR SPRY1 ADGRL4 PRRT4 ALDH1A3
